Organism: Homo sapiens
Source: Enrichr library BioPlex 2017
Set type: proteins that physically interact with the named protein or belong to its complex
Resource: http://bioplex.hms.harvard.edu/

Genes (14):
CCDC33 CIRBP FARP2 FBL GAR1 LSM6 RBFOX1 RBFOX2 RBM3 RPL15 SFPQ SNRPE SNRPN TINAGL1

Gene list: PRMT5
